# protein phosphatase type 1 complex

Organism: Homo sapiens
Source: Gene Ontology annotations
Aspect: cellular component
Evidence codes: IBA biological aspect of ancestor; IDA direct assay; IEA electronic annotation; IPI physical interaction; ISS sequence or structural similarity; TAS traceable author statement

A protein complex that possesses magnesium-dependent protein serine/threonine phosphatase (AMD phosphatase) activity, and consists of a catalytic subunit and one or more regulatory subunits that dictates the phosphatase's substrate specificity, function, and activity.

Genes annotated directly (12):
- HRAS (HRas proto-oncogene, GTPase): part of, IPI PMID:36175670
- KRAS (KRas proto-oncogene, GTPase): part of, IPI PMID:36175670
- MRAS (muscle RAS oncogene homolog): part of, IDA PMID:35768504; IDA PMID:35830882; IDA PMID:35831509; IPI PMID:35831509; 1 more
- NCK1 (NCK adaptor protein 1): part of, IDA PMID:16835242
- PPP1CA (protein phosphatase 1 catalytic subunit alpha): part of, IPI PMID:26095357; IDA PMID:35768504; IDA PMID:35830882; IDA PMID:35831509; 4 more
- PPP1CC (protein phosphatase 1 catalytic subunit gamma): part of, IPI PMID:35831509
- PPP1R15A (protein phosphatase 1 regulatory subunit 15A): is active in, IPI with PPP1CA, EIF2A PMID:34847777 | part of, IDA PMID:11564868; IDA PMID:12556489; IPI PMID:26095357; IBA
- PPP1R15B (protein phosphatase 1 regulatory subunit 15B): is active in, IPI with PPP1CA, EIF2A PMID:34847777; IPI with PPP1CA, EIF2A PMID:38159565 | part of, IDA PMID:26307080; ISS; IBA; IEA
- PPP1R3B (protein phosphatase 1 regulatory subunit 3B): part of, IEA; IBA
- PPP1R3G (protein phosphatase 1 regulatory subunit 3G): part of, IBA; IEA
- PPP1R9B (protein phosphatase 1 regulatory subunit 9B): part of, TAS PMID:11278317
- SHOC2 (SHOC2 leucine rich repeat scaffold protein): part of, IDA PMID:16630891; IDA PMID:25137548; IDA PMID:35768504; IDA PMID:35830882; 4 more

Genes annotated directly: part of, IBA (5):
PPP1R3C PPP1R3A PPP1R3F PPP1R3E PPP1R3D

Further genes annotated to more specific terms (6):
PPP1CB PPP1R10 PPP1R12A PRR3 TOX4 WDR82

Identifier: GO:0000164
Parent terms: is a protein serine/threonine phosphatase complex; part of cytoplasm
Child terms with annotated genes: PTW/PP1 phosphatase complex (8)
